central nervous system formation
Canis lupus familiaris, Gene Ontology annotations

The process that gives rise to the central nervous system. This process pertains to the initial formation of a structure from unspecified parts. The central nervous system is the core nervous system that serves an integrating and coordinating function. In vertebrates it consists of the brain, spinal cord and spinal nerves. In those invertebrates with a central nervous system it typically consists of a brain, cerebral ganglia and a nerve cord.

Identifier: GO:0021556
Parent terms: is a anatomical structure formation involved in morphogenesis; part of central nervous system morphogenesis
Aspect: biological process
Evidence codes: IEA electronic annotation

Genes annotated directly (2):
- SPTBN1 (spectrin beta, non-erythrocytic 1): involved in, IEA
- TIGD5 (tigger transposable element derived 5): involved in, IEA
